15833844-Table2S
Homo sapiens, Harmonizome dataset GeneSigDB Published Gene Signatures

Study: PMID:15833844
Link: http://genesigdb.org/genesigdb/signaturedetail.jsp?signatureId=15833844-Table2S
Set type: PubMedID
Association: gene-PubMedID associations by PubMedID of publication reporting gene signature
Measurement: association by data aggregation

Genes (87):
- ZNF185 (zinc finger protein 185 with LIM domain)
- LGALS4 (galectin 4)
- CLIC3 (CLIC family member 3)
- DUSP6 (dual specificity phosphatase 6)
- TENT5A (terminal nucleotidyltransferase 5A)
- HLA-F (major histocompatibility complex, class I, F)
- CREB3L1 (cAMP responsive element binding protein 3 like 1)
- HOXB7 (homeobox B7)
- AHNAK (AHNAK nucleoprotein)
- EHD3 (EH domain containing 3)
- CTSS (cathepsin S)
- PKP3 (plakophilin 3)
- PTN (pleiotrophin)
- TMEM176B (transmembrane protein 176B)
- GPRC5A (G protein-coupled receptor class C group 5 member A)
- STN1 (STN1 subunit of CST complex)
- HPCAL1 (hippocalcin like 1)
- DUOX1 (dual oxidase 1)
- LDOC1 (LDOC1 regulator of NFKB signaling)
- PTPRK (protein tyrosine phosphatase receptor type K)
- MICAL1 (microtubule associated monooxygenase, calponin and LIM domain containing 1)
- UCP2 (uncoupling protein 2)
- ARK2N (arkadia (RNF111) N-terminal like PKA signaling regulator 2N)
- FAM162A (family with sequence similarity 162 member A)
- RNF141 (ring finger protein 141)
- MVP (major vault protein)
- BLVRA (biliverdin reductase A)
- FUCA1 (alpha-L-fucosidase 1)
- TSPAN3 (tetraspanin 3)
- ALDH3A1 (aldehyde dehydrogenase 3 family member A1)
- IFI30 (IFI30 lysosomal thiol reductase)
- ARPC1B (actin related protein 2/3 complex subunit 1B)
- SEL1L3 (SEL1L family member 3)
- KIF3B (kinesin family member 3B)
- COXFA4L2 (cytochrome c oxidase hypoxia associated subunit FA4L2)
- LAMB3 (laminin subunit beta 3)
- HSP90B1 (heat shock protein 90 beta family member 1)
- NDRG2 (NDRG family member 2)
- KANK1 (KN motif and ankyrin repeat domains 1)
- ZNF512B (zinc finger protein 512B)
- PIR (pirin)
- RRAGD (Ras related GTP binding D)
- TNFRSF12A (TNF receptor superfamily member 12A)
- PDLIM2 (PDZ and LIM domain 2)
- GATA6 (GATA binding protein 6)
- TNFRSF10B (TNF receptor superfamily member 10b)
- ZFAND5 (zinc finger AN1-type containing 5)
- SERPINA1 (serpin family A member 1)
- NAGK (N-acetylglucosamine kinase)
- BEX4 (brain expressed X-linked 4)
- ANXA4 (annexin A4)
- CYBA (cytochrome b-245 alpha chain)
- AGR2 (anterior gradient 2, protein disulphide isomerase family member)
- FAT1 (FAT atypical cadherin 1)
- PLAAT1 (phospholipase A and acyltransferase 1)
- PIP5K1B (phosphatidylinositol-4-phosphate 5-kinase type 1 beta)
- HLA-C (major histocompatibility complex, class I, C)
- SLC9A1 (solute carrier family 9 member A1)
- AP1S1 (adaptor related protein complex 1 subunit sigma 1)
- VAT1 (vesicle amine transport 1)
- IL1RN (interleukin 1 receptor antagonist)
- TRAM2 (translocation associated membrane protein 2)
- MARCKSL1 (MARCKS like 1)
- HSD17B11 (hydroxysteroid 17-beta dehydrogenase 11)
- CALML3 (calmodulin like 3)
- LGALS7B (galectin 7B)
- RAB20 (RAB20, member RAS oncogene family)
- TGM3 (transglutaminase 3)
- CEMIP2 (cell migration inducing hyaluronidase 2)
- SH3GL1 (SH3 domain containing GRB2 like 1, endophilin A2)
- BIN1 (bridging integrator 1)
- CRABP2 (cellular retinoic acid binding protein 2)
- BNIP3 (BCL2 interacting protein 3)
- CYP4B1 (cytochrome P450 family 4 subfamily B member 1)
- IMPA2 (inositol monophosphatase 2)
- ATP2A3 (ATPase sarcoplasmic/endoplasmic reticulum Ca2+ transporting 3)
- IGFBP3 (insulin like growth factor binding protein 3)
- EPCAM (epithelial cell adhesion molecule)
- TCF3 (transcription factor 3)
- SLC39A14 (solute carrier family 39 member 14)
- CRCT1 (cysteine rich C-terminal 1)
- MKNK2 (MAPK interacting serine/threonine kinase 2)
- GPR35 (G protein-coupled receptor 35)
- RRBP1 (ribosome binding protein 1)
- KRT8 (keratin 8)
- SLC24A3 (solute carrier family 24 member 3)
- FCER1A (Fc epsilon receptor Ia)
